# Mental Retardation

Organism: Homo sapiens
Source: Harmonizome dataset HuGE Navigator Gene-Phenotype Associations
Set type: phenotype
Association: gene-phenotype associations by automated GWAS curation
Measurement: genetic association by text-mining

Genes (90):
ACSL4 ADA AFF2 AHI1 APBA2 BDNF CASK CBS CDK5R1 CDKL5 CEP290 CHRNA7 CNTN4 COMT CYP2C9 DIO2 DLG2 DLG3 DLGAP2 DMD DOC2A DPP10 DRD2 ERBB4 ESCO2
FLRT3 FMR1 GABRA2 GABRA4 GABRA5 GABRB3 GABRG1 GABRG3 GALT GCH1 GDI1 GRIA3 GRIP1 GRM7 HLA-DRB1 IL1A IL1B IL1RAPL1 IL1RN IL6 MACROD2 MAOA MAP2K1 MAP2K2 MAPT
MCPH1 MECP2 MED12 MEF2C MFAP4 MT-TE MT-TR MTHFR NF1 NLGN1 NLGN4X NPHP1 NRG1 NRXN1 NSD1 OMG POU1F1 PRODH PTEN PTK2 PTS RAB3A RAC1 SCN1A SHANK2
SHANK3 SLC1A3 SLC2A1 SLC6A4 SNAP25 ST7 STX1A STXBP1 SYNGAP1 SYT1 TNFRSF13B TP53 TSPAN7 VAMP2 ZNF630
